vesiculobullous skin disease
Homo sapiens, Rat Genome Database disease ontology annotations

A bullous skin disease that is characterized by fluid filled blisters.

Identifier: DOID:2731
Synonyms: Vesicular Skin Disease; Vesicular Skin Diseases; Vesiculobullous Dermatoses; vesiculobullous skin diseases
Parent terms: is a bullous skin disease
Child terms with annotated genes: erythema multiforme (52); atrichia with papular lesions (2); epidermolysis bullosa (32); dermatitis herpetiformis (4); Eosinophilic Pustular Folliculitis (1); Blister (5)
Evidence codes: IAGP association of genotype and phenotype

Genes annotated directly (1):
- FERMT1 (FERM domain containing kindlin 1): IAGP PMID:12668616

Further genes annotated to more specific terms (92):
- MMP9 (matrix metallopeptidase 9)
- RBX1 (ring-box 1)
- CD40 (CD40 molecule)
- ADAM17 (ADAM metallopeptidase domain 17)
- CLU (clusterin)
- GPR33 (G protein-coupled receptor 33)
- TNF (tumor necrosis factor)
- ORM2 (orosomucoid 2)
- ORM1 (orosomucoid 1)
- CD40LG (CD40 ligand)
- CELF2 (CUGBP Elav-like family member 2)
- PROS1 (protein S)
- LRG1 (leucine rich alpha-2-glycoprotein 1)
- HLA-C (major histocompatibility complex, class I, C)
- CATSPERQ (catsper channel auxiliary subunit theta)
- ELMO1 (engulfment and cell motility 1)
- C1QC (complement C1q C chain)
- KLHL24 (kelch like family member 24)
- IGFBP3 (insulin like growth factor binding protein 3)
- LAMC2 (laminin subunit gamma 2)
- LTA (lymphotoxin alpha)
- BCLAF1 (BCL2 associated transcription factor 1)
- MMP1 (matrix metallopeptidase 1)
- IFNG (interferon gamma)
- ITGA3 (integrin subunit alpha 3)
- IFNA2 (interferon alpha 2)
- GSTM1 (glutathione S-transferase mu 1)
- NOS2 (nitric oxide synthase 2)
- COL17A1 (collagen type XVII alpha 1 chain)
- COPS5 (COP9 signalosome subunit 5)
- NFKBIZ (NFKB inhibitor zeta)
- PSMC5 (proteasome 26S subunit, ATPase 5)
- LBP (lipopolysaccharide binding protein)
- DCUN1D2 (defective in cullin neddylation 1 domain containing 2)
- PLEC (plectin)
- CFHR1 (complement factor H related 1)
- NEDD4 (NEDD4 E3 ubiquitin protein ligase)
- C1QA (complement C1q A chain)
- ALB (albumin)
- KRT5 (keratin 5)
- MYO6 (myosin VI)
- HLA-A (major histocompatibility complex, class I, A)
- CUL4A (cullin 4A)
- PARP1 (poly(ADP-ribose) polymerase 1)
- RP1L1 (RP1 like 1)
- CD8A (CD8 subunit alpha)
- LOC130001338
- CCL26 (C-C motif chemokine ligand 26)
- MIF (macrophage migration inhibitory factor)
- NUCB1 (nucleobindin 1)
- COL7A1 (collagen type VII alpha 1 chain)
- PKP1 (plakophilin 1)
- DST (dystonin)
- CRP (C-reactive protein)
- ITGB4 (integrin subunit beta 4)
- MASP2 (MBL associated serine protease 2)
- PTGER3 (prostaglandin E receptor 3)
- HLA-DQB1 (major histocompatibility complex, class II, DQ beta 1)
- EXPH5 (exophilin 5)
- VEGFA (vascular endothelial growth factor A)
- GRIP1 (glutamate receptor interacting protein 1)
- ITGA6 (integrin subunit alpha 6)
- CD151 (CD151 molecule (Raph blood group))
- MIR18A (microRNA 18a)
- PTGIS (prostaglandin I2 synthase)
- ELN (elastin)
- EP300 (EP300 lysine acetyltransferase)
- LAMB3 (laminin subunit beta 3)
- RB1 (RB transcriptional corepressor 1)
- CFP (complement factor properdin)
- DSP (desmoplakin)
- PARP10 (poly(ADP-ribose) polymerase family member 10)
- ANXA1 (annexin A1)
- DERL1 (derlin 1)
- CTNNB1 (catenin beta 1)
- HR (HR lysine demethylase and nuclear receptor corepressor)
- EPN3 (epsin 3)
- CSF3 (colony stimulating factor 3)
- APCS (amyloid P component, serum)
- HLA-B (major histocompatibility complex, class I, B)
- ODC1 (ornithine decarboxylase 1)
- CUL1 (cullin 1)
- VCP (valosin containing protein)
- CAV1 (caveolin 1)
- KRT14 (keratin 14)
- FBXO6 (F-box protein 6)
- DSC3 (desmocollin 3)
- SLC2A1 (solute carrier family 2 member 1)
- PML (PML nuclear body scaffold)
- DSG3 (desmoglein 3)
- VWF (von Willebrand factor)
- LAMA3 (laminin subunit alpha 3)
